Organism: Mus musculus
Source: miEAA, NPInter mature

microRNAs (3):
mmu-miR-1905, mmu-miR-1929-5p, mmu-miR-324-3p

microRNA set: Ulk1
